Organism: Mus musculus (genes given as human orthologs)
Source: Harmonizome dataset MPO Gene-Phenotype Associations
Set type: phenotype
Association: gene-phenotype associations from phenotyping studies of knockout mice
Measurement: association by various assays depending on phenotype

Genes (190):
ALKBH1, ALPL, ALX1, ALX4, AMER1, ANKH, ANKRD11, ANXA1, APAF1, ARID5B, ATF4, ATR, AXIN2, BAZ1B, BMP1, BMP4, BMP7, BMPER, BNC2, BRAF, CACNA1S, CBFB, CBX2, CDK5RAP2, CDON,
CDX1, CHRD, CHUK, COL1A1, COL2A1, CPAP, CREBBP, CRKL, CSF1, CSRNP1, CTSK, DDR2, DISP1, DKK1, DLX2, DLX5, DLX6, DMRT2, DNM3OS, DNMT3B, E2F5, ECE1, EDNRA, EFNB1, EVC,
EYA1, FBLN1, FGF18, FGF9, FGFR1, FGFR2, FGFR3, FGFRL1, FKRP, FOXC1, FOXC2, FOXF2, FOXI1, FOXI3, GAS1, GBX2, GJA1, GLI2, GLI3, GSC, GSK3A, GTF2IRD1, GUSB, HAND2, HDAC8,
HECTD1, HHAT, HMX1, HOXA1, HOXA2, HOXD1, HOXD3, HOXD4, HRAS, HSPG2, HYDIN, IDUA, IRF6, ISL1, ITGB1BP1, KAT6B, LAMA5, LMNA, LMO4, LMX1A, LMX1B, LRP5, LRP6, LTBP1, LTBP3,
MBTD1, MIR140, MKS1, MMP14, MN1, MNT, MSI1, MSX1, MSX2, NDST1, NELL1, NIPBL, NKX3-2, NOG, NPR2, NXN, OTX1, OTX2, PAX9, PBX1, PCGF2, PDGFRA, PEX11B, PEX2, PHC1,
PHEX, PKD1, PKDCC, POU3F3, POU3F4, PPT1, PRKRA, PRRX1, PSEN1, PSIP1, PTCH1, PTH1R, PTPN9, RARA, RARB, RARG, RPS6KA3, RSPO2, RUNX2, RYK, SATB2, SC5D, SCHIP1, SCUBE1, SGPL1,
SGSH, SH3BP2, SH3PXD2B, SHH, SHROOM3, SIK3, SIM2, SIX1, SKI, SOS1, SOX11, SOX5, SP3, SPEF2, SUCO, TACC3, TBX1, TBX15, TBX18, TCF15, TCOF1, TFAP2A, TFPI, TGFB2, THRA,
THRB, TIPARP, TMEM107, TNFRSF11B, TNFSF11, TSHZ1, TWIST1, TWSG1, WDR19, WNT1, WNT9A, ZEB1, ZFAND5, ZIC3, ZMPSTE24

Set: abnormal neurocranium morphology
any structural anomaly of the bones of the skull enclosing the brain (Mammalian Phenotype Ontology, MP_0000074)
Link: http://www.informatics.jax.org/searches/Phat.cgi?id=MP:0000074
